ferrous iron transmembrane transporter activity
Schizosaccharomyces pombe, Gene Ontology annotations

Enables the transfer of ferrous iron (Fe(II) or Fe2+) ions from one side of a membrane to the other.

Identifier: GO:0015093
Parent terms: is a iron ion transmembrane transporter activity
Child terms with annotated genes: high-affinity ferrous iron transmembrane transporter activity (1)
Aspect: molecular function
Evidence codes: IBA biological aspect of ancestor; ISO sequence orthology

Genes annotated directly (3):
- fip1 (Fe permease Fip1): enables, IBA
- mrs3 (mitochondrial iron ion transporter): enables, IBA
- pcl1 (Fe(2+) transporter Pcl1): enables, ISO
